Organism: Mus musculus
Source: miEAA, miRPathDB GO Biological process mature

microRNAs (7):
mmu-miR-2861 mmu-miR-378b mmu-miR-151-3p mmu-miR-135b-5p mmu-miR-135a-5p mmu-miR-369-5p mmu-miR-713

microRNA set: negative regulation of transcription DNA-templated
